Relations of Saccharomyces cerevisiae DPH1 in curated interaction databases, through Pathway Commons

DPH1 interacts with ADH3 (IntAct/BioGRID) [PMID 16554755]; CCT3 (IntAct/BioGRID) [PMID 18511909, 19536198]; COA3 (IntAct) [PMID 16554755]; DPH2 (IntAct/BioGRID) [PMID 11283351, 16429126, 16554755, 18719252, 23645155, 24422557]; HGH1 (IntAct) [PMID 16554755]; IMD3 (IntAct) [PMID 16429126]; RAD53 (IntAct) [PMID 16429126]; RNR2 (IntAct/BioGRID) [PMID 16429126]; RNR4 (IntAct) [PMID 16429126]; SSA1 (IntAct) [PMID 16429126, 19536198]; SSA2 (IntAct) [PMID 19536198]; TIF1 (IntAct/BioGRID) [PMID 16554755].